Organism: Homo sapiens
Source: LncTarD

Positively regulated targets (1):
- CTCF (CCCTC-binding factor): Neuroblastoma, interact with protein, glucose metabolic process(+);cancer progression(+); PMID 32216806

Regulator (lncRNA or gene): HNF4A-AS1 (HNF4A antisense RNA 1)
